Organism: Mus musculus
Source: Alliance of Genome Resources disease annotations
Evidence codes: IEA electronic annotation

Associated genes (1):
- Mtpap (mitochondrial poly(A) polymerase): implicated via orthology, IEA based on MTPAP (Hsa)

Disease: spastic ataxia 4
A spastic ataxia that is characterized by cerebellar ataxia, spasticity, dysarthria and optic atrophy, has material basis in homozygous mutation in the MTPAP gene on chromosome 10p11.
Identifier: DOID:0050943
Synonyms: MTPAP-RELATED CONDITION; spastic ataxia 4, autosomal recessive; SPAX4
Parent terms: is a autosomal recessive disease; is a spastic ataxia
